Organism: Danio rerio
Source: Gene Ontology annotations
Aspect: molecular function
Evidence codes: IBA biological aspect of ancestor; IDA direct assay; IEA electronic annotation

Genes annotated directly (2):
- oxtra: enables, IDA PMID:32214126; IDA PMID:35279678; IDA (part of behavioral fear response) PMID:36952426; IEA; 1 more
- oxtrb: enables, IDA PMID:32214126; IDA PMID:35279678; IDA (part of behavioral fear response) PMID:36952426; IEA; 1 more

GO term: oxytocin receptor activity
Combining with oxytocin to initiate a change in cell activity.
Identifier: GO:0004990
Parent terms: is a G protein-coupled peptide receptor activity
